# abnormal hypothalamus morphology

Organism: Mus musculus
Source: Mouse Genome Informatics, Mammalian Phenotype annotations of single-gene genotypes

any structural anomaly of the ventral part of the diencephalon extending from the region of the optic chiasm to the caudal border of the mammillary bodies and forming the inferior and lateral walls of the third ventricle; this region regulates the autonomic nervous system via hormone production and release

Genes whose perturbation gives this phenotype (36):
- Nkx2-1 (NK2 homeobox 1): Nkx2-1<tm1Shk>/Nkx2-1<tm1Shk> PMID:8557195
- Fyn (Fyn proto-oncogene, Src family tyrosine kinase): Fyn<tm1Yik>/Fyn<tm1Yik> PMID:10869499
- Tub (TUB bipartite transcription factor): Tub<tub>/Tub<tub> PMID:24316073
- Ndn (necdin, MAGE family member): Ndn<tm1.1Mus>/Ndn<+> PMID:11115855
- Esr1 (estrogen receptor 1 (alpha)): Esr1<tm1Ksk>/Esr1<tm1Ksk> PMID:9391155
- Bbip1 (BBSome interacting protein 1): Bbip1<tm1.1Gne>/Bbip1<tm1.1Gne> PMID:24316073
- Peg3 (paternally expressed 3): Peg3<tm1Masu>/Peg3<+> PMID:10195900
- Shisa2 (shisa family member 2): Shisa2<tm1Sia>/Shisa2<tm1Sia> PMID:17481602
- Kiss1r (KISS1 receptor): Kiss1r<Gt1Stei>/Kiss1r<Gt1Stei> PMID:17699664
- Apaf1 (apoptotic peptidase activating factor 1): Apaf1<tm1Mak>/Apaf1<tm1Mak> PMID:9753321
- Nr5a1 (nuclear receptor subfamily 5, group A, member 1): Nr5a1<tm1Enl>/Nr5a1<tm1Enl> PMID:8563022
- Rsph9 (radial spoke head 9 homolog (Chlamydomonas)): Rsph9<em1Jwji>/Rsph9<em1Jwji> PMID:32709945
- Zic5 (zinc finger protein of the cerebellum 5): Zic5<tm1Sia>/Zic5<tm1Sia> PMID:15736266
- Otp (orthopedia homeobox): Otp<tm1Tlu>/Otp<tm1Tlu> PMID:11071765
- Gm2a (GM2 ganglioside activator protein): Gm2a<tm1Rlp>/Gm2a<tm1Rlp> PMID:9223328
- Vax1 (ventral anterior homeobox 1): Vax1<tm1Pgr>/Vax1<tm1Pgr> PMID:10601036
- Hap1 (huntingtin-associated protein 1): Hap1<tm1Xjl>/Hap1<tm1Xjl> PMID:12890790
- Ebf2 (early B cell factor 2): Ebf2<tm1Ggc>/Ebf2<tm1Ggc> PMID:12466206
- Avp (arginine vasopressin): Avp<tm1Lja>/Avp<+> PMID:14660745
- Rax (retina and anterior neural fold homeobox): Rax<tm1Mjam>/Rax<tm1Mjam> PMID:16850473
- Arnt2 (aryl hydrocarbon receptor nuclear translocator 2): Arnt2<tm1Mcs>/Arnt2<tm1Mcs> PMID:11381139
- Sim1 (single-minded family bHLH transcription factor 1): Sim1<tm1Jlmd>/Sim1<tm1Jlmd> PMID:16291793
- Cycs (cytochrome c, somatic): Cycs<tm1Mak>/Cycs<tm1Mak> PMID:15907471
- Ncoa6 (nuclear receptor coactivator 6): Ncoa6<tm1Pera>/Ncoa6<tm1Pera> PMID:12556486
- Foxb1 (forkhead box B1): Foxb1<tm1Pgr>/Foxb1<tm1Pgr> PMID:9409663; Foxb1<tm1Pgr>/Foxb1<tm1Pgr> PMID:15654859
- Ubb (ubiquitin B): Ubb<tm1Rrk>/Ubb<tm1Rrk> PMID:18299572
- Sox3 (SRY (sex determining region Y)-box 3): Sox3<tm1Rlb>/Sox3<tm1Rlb> PMID:14981518; Sox3<tm1Rlb>/Y PMID:14981518
- Fgf8 (fibroblast growth factor 8): Fgf8<tm1.1Mrt>/Fgf8<tm1.2Mrt> PMID:21832120
- Gli3 (GLI-Kruppel family member GLI3): Gli3<Pdn>/Gli3<Pdn> PMID:8026071
- Hesx1 (homeobox gene expressed in ES cells): Hesx1<tm1Icar>/Hesx1<tm1Icar> PMID:9620767
- Vac14 (Vac14 homolog (S. cerevisiae)): Vac14<Gt(RRP155)Byg>/Vac14<Gt(RRP155)Byg> PMID:17956977
- Grn (granulin): Grn<tm1.1Aidi>/Grn<tm1.1Aidi> PMID:30271659
- Svbp (small vasohibin binding protein): Svbp<em1Mjom>/Svbp<em1Mjom> PMID:31363758
- Elp2 (elongator acetyltransferase complex subunit 2): Elp2<em2Bjw>/Elp2<em2Bjw> PMID:33976153
- Ucp2 (uncoupling protein 2 (mitochondrial, proton carrier)): Ucp2<Gt(S20-3G1)Sor>/Ucp2<Gt(S20-3G1)Sor> PMID:18668043
- Pou3f2 (POU domain, class 3, transcription factor 2): Pou3f2<tm1Rsd>/Pou3f2<tm1Rsd> PMID:8543156; Pou3f2<tm1Tno>/Pou3f2<tm1Tno> PMID:8543155

Further genes annotated to more specific terms (6):
- Naglu (alpha-N-acetylglucosaminidase (Sanfilippo disease IIIB))
- Cul3 (cullin 3)
- Gpr101 (G protein-coupled receptor 101)
- Opn4 (opsin 4 (melanopsin))
- Tet1 (tet methylcytosine dioxygenase 1)
- Tph2 (tryptophan hydroxylase 2)

Identifier: MP:0000837
Parent terms: is a abnormal diencephalon morphology; is a abnormal limbic system morphology
Child terms with annotated genes: hypothalamus hyperplasia (2); abnormal magnocellular neurosecretory cell morphology (1); hypothalamus hypoplasia (2); abnormal hypothalamic nucleus morphology (14)
